Regulator: Irf3 (interferon regulatory factor 3)
Species: Mus musculus
Database: RegNetwork

Targets (18):
Akt1, Akt2, Akt3, Cd40, Cd80, Cd86, Cxcl10, Cxcl11, Cxcl9, Hsp90ab1, Ifnb1, Ikbke, Ikbkg, Pin1, Rnf41, Tbk1, Ticam1, Zbp1
